FG syndrome type 1
Homo sapiens, Orphanet rare diseases and associated genes

A rare X-linked syndromic intellectual disability characterized by developmental delay and intellectual disability, early hypotonia, constipation, feeding problems, imperforate anus, characteristic behavior (affable, eager to please), and dysmorphic craniofacial features (such as relative macrocephaly, prominent forehead with frontal hair upsweep, hypertelorism, downslanting palpebral fissures, and open mouth). Additional manifestations are partial agenesis of the corpus callosum, sensorineural hearing loss, joint laxity, cardiac anomalies, and abnormalities of the fingers and toes, among others.

Identifier: ORPHA:93932
Parent terms: is a Syndromic anorectal malformation; is a Other syndrome with a central nervous system malformation as a major feature; is a Multiple congenital anomalies/dysmorphic syndrome-intellectual disability; is a Genetic multiple congenital anomalies/dysmorphic syndrome-intellectual disability

Associated genes (1):
- MED12 (mediator complex subunit 12): disease-causing germline mutation(s), PMID:20301719 PMID:17334363
